Organism: Homo sapiens
Source: Harmonizome dataset GO Biological Process Annotations 2025
Set type: biological process
Association: gene-biological process associations from curated gene annotations
Measurement: association by literature curation

Genes (7):
- RIOK3 (RIO kinase 3)
- DDX60 (DExD/H-box helicase 60)
- DHX58 (DExH-box helicase 58)
- USP17L2 (ubiquitin specific peptidase 17 like family member 2)
- C1QBP (complement C1q binding protein)
- ANKRD17 (ankyrin repeat domain 17)
- TKFC (triokinase and FMN cyclase)

Set: regulation of MDA-5 signaling pathway
Any process that modulates the frequency, rate or extent of the series of molecular signals generated as a consequence of the cytoplasmic pattern recognition receptor (PRR) MDA-5 (also known as IFIH1) binding to viral RNA. (Gene Ontology, GO_0039533)
Link: http://amigo.geneontology.org/amigo/term/GO:0039533
